response to amino acid (GO:0043200)
Homo sapiens, miEAA, GO Annotations indirect mature

microRNAs (140):
- hsa-miR-330-3p
- hsa-miR-6088
- hsa-miR-30a-5p
- hsa-miR-744-5p
- hsa-miR-3622b-3p
- hsa-miR-499b-5p
- hsa-miR-607
- hsa-miR-548ac
- hsa-miR-150-5p
- hsa-miR-375-3p
- hsa-miR-6848-3p
- hsa-miR-6504-3p
- hsa-miR-196b-5p
- hsa-miR-218-5p
- hsa-miR-377-3p
- hsa-miR-224-5p
- hsa-miR-6875-3p
- hsa-miR-4524b-3p
- hsa-miR-373-3p
- hsa-miR-3613-3p
- hsa-let-7e-5p
- hsa-miR-181c-5p
- hsa-miR-548bb-3p
- hsa-miR-8066
- hsa-miR-6809-3p
- hsa-miR-21-5p
- hsa-miR-6873-5p
- hsa-miR-6767-3p
- hsa-miR-6758-3p
- hsa-miR-373-5p
- hsa-miR-548d-3p
- hsa-miR-5195-3p
- hsa-miR-511-3p
- hsa-miR-3651
- hsa-miR-7705
- hsa-miR-6077
- hsa-miR-670-3p
- hsa-miR-129-5p
- hsa-miR-4776-3p
- hsa-miR-4659a-3p
- hsa-miR-342-3p
- hsa-miR-190a-3p
- hsa-miR-567
- hsa-miR-1305
- hsa-miR-147a
- hsa-miR-6833-3p
- hsa-miR-3925-3p
- hsa-miR-579-3p
- hsa-miR-4438
- hsa-miR-99a-5p
- hsa-miR-5696
- hsa-miR-26b-5p
- hsa-miR-6843-3p
- hsa-miR-500b-3p
- hsa-miR-181a-5p
- hsa-miR-1228-3p
- hsa-miR-616-5p
- hsa-miR-4633-5p
- hsa-miR-4262
- hsa-miR-125a-5p
- hsa-miR-766-3p
- hsa-miR-496
- hsa-miR-26b-3p
- hsa-miR-1250-3p
- hsa-miR-6733-5p
- hsa-miR-199a-3p
- hsa-miR-372-5p
- hsa-miR-4662a-5p
- hsa-miR-4326
- hsa-miR-676-5p
- hsa-miR-5583-3p
- hsa-miR-5011-5p
- hsa-miR-7151-3p
- hsa-miR-574-5p
- hsa-miR-664b-3p
- hsa-miR-223-5p
- hsa-miR-3153
- hsa-miR-548z
- hsa-miR-448
- hsa-miR-2116-3p
- hsa-miR-5681a
- hsa-miR-8485
- hsa-miR-6818-5p
- hsa-miR-4659b-3p
- hsa-miR-6884-3p
- hsa-miR-128-3p
- hsa-miR-4670-3p
- hsa-miR-6800-3p
- hsa-miR-9500
- hsa-miR-3188
- hsa-miR-3616-5p
- hsa-miR-7114-5p
- hsa-miR-181d-5p
- hsa-miR-335-5p
- hsa-miR-145-5p
- hsa-miR-29a-3p
- hsa-miR-656-3p
- hsa-miR-6849-3p
- hsa-let-7c-5p
- hsa-miR-497-5p
- hsa-miR-3163
- hsa-miR-3924
- hsa-miR-101-3p
- hsa-miR-6867-5p
- hsa-miR-6873-3p
- hsa-miR-6807-5p
- hsa-miR-6739-5p
- hsa-miR-4729
- hsa-miR-98-5p
- hsa-miR-5590-5p
- hsa-miR-5010-3p
- hsa-miR-4770
- hsa-miR-548h-3p
- hsa-miR-4311
- hsa-miR-664a-3p
- hsa-miR-371b-5p
- hsa-miR-143-3p
- hsa-miR-4713-5p
- hsa-miR-4768-5p
- hsa-miR-134-3p
- hsa-miR-5584-5p
- hsa-miR-16-5p
- hsa-miR-4659a-5p
- hsa-miR-99b-5p
- hsa-miR-193a-5p
- hsa-miR-103a-3p
- hsa-miR-297
- hsa-miR-107
- hsa-miR-371a-5p
- hsa-miR-6758-5p
- hsa-miR-3622a-3p
- hsa-miR-532-3p
- hsa-miR-573
- hsa-miR-6856-5p
- hsa-miR-520c-3p
- hsa-miR-181b-5p
- hsa-miR-100-5p
- hsa-miR-874-5p
- hsa-miR-4659b-5p
- hsa-miR-144-3p
